# LINC02855

Organism: Homo sapiens
Source: Enrichr library lncHUB lncRNA Co-Expression
Set type: genes whose expression correlates most with the named gene across public RNA-seq samples
Resource: https://amp.pharm.mssm.edu/lnchub/

Genes (100):
ADCY2, AGO2, AGO3, AHCYL1, ANKRD36, ARF6, ARID1B, ARL17A, C3orf49, C6orf163, CBX5, CCDC141, CCDC88A, CELF1, CEP78, CLDN20, CLIP2, CNOT4, DDHD1, DEFB130A, DEFB130B, DYNC1LI2, EBLN2, EPB41L2, FRMD5,
FRYL, GAN, GPATCH2L, GPR52, HMBOX1, INO80D, KANSL1, KCNA6, KCNC4, KIF1B, KRTAP21-3, LCOR, LRCH3, MKLN1, MSI2, NCR3LG1, NPSR1, NUTM2B, NUTM2D, NUTM2G, OCLM, OR10A5, OR13H1, OR2AG1, OR2D2,
OR4A15, OR4F17, OR51I2, OR52W1, OR5B21, OR7A10, OR7A17, OTUD3, PBOV1, PDZD9, POU2F1, POU5F2, PRSS48, QKI, RBM15, RBM28, RC3H1, RFX7, RTRAF, SHPRH, SMG1, SOS2, SPATA12, SPDYE1, SPDYE16,
SPDYE2, SPDYE21, SPDYE2B, SPDYE5, SPDYE6, SPDYE8, SPDYE9, SUN3, TAOK1, TAS2R10, TAS2R3, TAS2R4, TAS2R41, TAS2R8, TCEANC2, TCF12, TNRC6B, TYW5, UBN2, ZC3H12B, ZNF326, ZNF445, ZNF519, ZNF621, ZNF8
